Organism: Homo sapiens
Source: Enrichr library GO Biological Process 2026
Set type: genes annotated to a Gene Ontology biological process
Resource: http://www.geneontology.org/

Genes (41):
- ACD (ACD shelterin complex subunit and telomerase recruitment factor)
- ATM (ATM serine/threonine kinase)
- ATRX (ATRX chromatin remodeler)
- AURKB (aurora kinase B)
- DHX36 (DEAH-box helicase 36)
- ERCC1 (ERCC excision repair 1, endonuclease non-catalytic subunit)
- GNL3 (G protein nucleolar 3)
- HNRNPA2B1 (heterogeneous nuclear ribonucleoprotein A2/B1)
- HNRNPD (heterogeneous nuclear ribonucleoprotein D)
- KLF4 (KLF transcription factor 4)
- MAP2K7 (mitogen-activated protein kinase kinase 7)
- MAP3K4 (mitogen-activated protein kinase kinase kinase 4)
- MAPK1 (mitogen-activated protein kinase 1)
- MAPK15 (mitogen-activated protein kinase 15)
- MAPK3 (mitogen-activated protein kinase 3)
- MAPKAPK5 (MAPK activated protein kinase 5)
- MRE11 (MRE11 double strand break repair nuclease)
- MYC (MYC proto-oncogene, bHLH transcription factor)
- NABP2 (nucleic acid binding protein 2)
- NAF1 (nuclear assembly factor 1 ribonucleoprotein)
- NBN (nibrin)
- NEK2 (NIMA related kinase 2)
- NEK7 (NIMA related kinase 7)
- NVL (nuclear VCP like)
- PKIB (cAMP-dependent protein kinase inhibitor beta)
- PML (PML nuclear body scaffold)
- PNKP (polynucleotide kinase 3'-phosphatase)
- POT1 (protection of telomeres 1)
- PPP1R10 (protein phosphatase 1 regulatory subunit 10)
- PRKCQ (protein kinase C theta)
- RAD50 (RAD50 double strand break repair protein)
- RTEL1 (regulator of telomere elongation helicase 1)
- SIRT6 (sirtuin 6)
- SLX1A (structure-specific endonuclease subunit SLX1A)
- SLX4 (SLX4 structure-specific endonuclease subunit)
- TERF1 (telomeric repeat binding factor 1)
- TERF2 (telomeric repeat binding factor 2)
- TERF2IP (TERF2 interacting protein)
- TINF2 (TERF1 interacting nuclear factor 2)
- TNKS (tankyrase)
- TNKS2 (tankyrase 2)

Gene list: Positive Regulation of Telomere Maintenance (GO:0032206)
